mRNA 3'-UTR AU-rich region binding (GO:0035925)
Mus musculus, miEAA, GO Annotations indirect mature

microRNAs (92):
mmu-let-7b-5p, mmu-miR-10a-5p, mmu-miR-10b-5p, mmu-miR-1192, mmu-miR-1195, mmu-miR-124-3p, mmu-miR-126a-5p, mmu-miR-129-5p, mmu-miR-133a-5p, mmu-miR-136-5p, mmu-miR-139-5p, mmu-miR-141-3p, mmu-miR-150-5p, mmu-miR-15a-5p, mmu-miR-17-5p, mmu-miR-181a-5p, mmu-miR-185-5p, mmu-miR-1896, mmu-miR-190a-5p, mmu-miR-1931, mmu-miR-1933-3p, mmu-miR-1949, mmu-miR-1964-5p, mmu-miR-19a-3p, mmu-miR-19b-3p,
mmu-miR-1a-3p, mmu-miR-206-3p, mmu-miR-216b-5p, mmu-miR-223-3p, mmu-miR-25-3p, mmu-miR-26a-5p, mmu-miR-27a-5p, mmu-miR-290a-5p, mmu-miR-292a-5p, mmu-miR-297a-5p, mmu-miR-297b-5p, mmu-miR-297c-5p, mmu-miR-298-5p, mmu-miR-29a-3p, mmu-miR-3059-5p, mmu-miR-3082-5p, mmu-miR-3089-5p, mmu-miR-3097-3p, mmu-miR-3098-3p, mmu-miR-30e-5p, mmu-miR-3102-3p, mmu-miR-3108-5p, mmu-miR-32-5p, mmu-miR-324-3p, mmu-miR-329-3p,
mmu-miR-338-3p, mmu-miR-339-5p, mmu-miR-340-5p, mmu-miR-344d-3p, mmu-miR-344e-3p, mmu-miR-3473a, mmu-miR-362-3p, mmu-miR-362-5p, mmu-miR-363-3p, mmu-miR-367-3p, mmu-miR-375-3p, mmu-miR-377-3p, mmu-miR-3966, mmu-miR-410-3p, mmu-miR-434-3p, mmu-miR-466l-3p, mmu-miR-466q, mmu-miR-495-3p, mmu-miR-5098, mmu-miR-5101, mmu-miR-5107-5p, mmu-miR-5114, mmu-miR-5119, mmu-miR-5135, mmu-miR-541-5p,
mmu-miR-665-3p, mmu-miR-675-3p, mmu-miR-679-3p, mmu-miR-683, mmu-miR-692, mmu-miR-694, mmu-miR-706, mmu-miR-709, mmu-miR-717, mmu-miR-758-3p, mmu-miR-759, mmu-miR-804, mmu-miR-875-5p, mmu-miR-882, mmu-miR-9-5p, mmu-miR-92a-3p, mmu-miR-92b-3p
